Organism: Homo sapiens
Source: Probes & Drugs

Targets (4):
- HDAC3 (histone deacetylase 3): inhibitor; biochemical pActivity 6.66
- HDAC6 (histone deacetylase 6): inhibitor; biochemical pActivity 8.77; cellular pActivity 8.74
- HDAC2 (histone deacetylase 2): inhibitor; biochemical pActivity 6.89
- HDAC1 (histone deacetylase 1): inhibitor; biochemical pActivity 7.03

Compound: ACY-738
